Organism: Homo sapiens
Source: Harmonizome dataset GO Molecular Function Annotations 2015
Set type: molecular function

Genes (26):
- CACNA1C (calcium voltage-gated channel subunit alpha1 C)
- CACNA1D (calcium voltage-gated channel subunit alpha1 D)
- CSRP3 (cysteine and glycine rich protein 3)
- DAG1 (dystroglycan 1)
- ITGB1 (integrin subunit beta 1)
- KCNA5 (potassium voltage-gated channel subfamily A member 5)
- KCNN2 (potassium calcium-activated channel subfamily N member 2)
- LDB3 (LIM domain binding 3)
- LRRC10 (leucine rich repeat containing 10)
- MAGI1 (membrane associated guanylate kinase, WW and PDZ domain containing 1)
- MICALL2 (MICAL like 2)
- MYOT (myotilin)
- MYPN (myopalladin)
- NPHS1 (NPHS1 adhesion molecule, nephrin)
- NRAP (nebulin related anchoring protein)
- PALLD (palladin, cytoskeletal associated protein)
- PDLIM2 (PDZ and LIM domain 2)
- PDLIM5 (PDZ and LIM domain 5)
- PKD2 (polycystin 2, transient receptor potential cation channel)
- PKD2L1 (polycystin 2 like 1, transient receptor potential cation channel)
- PPARG (peroxisome proliferator activated receptor gamma)
- PROM1 (prominin 1)
- RARA (retinoic acid receptor alpha)
- SYNPO2 (synaptopodin 2)
- TTN (titin)
- XIRP2 (xin actin binding repeat containing 2)

Gene list: actinin binding
Interacting selectively and non-covalently with actinin, any member of a family of proteins that crosslink F-actin. (Gene Ontology, GO_0042805)
Link: http://amigo.geneontology.org/amigo/term/GO:0042805
